Organism: Homo sapiens
Source: Harmonizome dataset GeneRIF Biological Term Annotations
Set type: biological term
Association: gene-biological term associations from literature-supported statements describing functions of genes
Measurement: association by literature curation

Genes (174):
CCN4, COMT, RIPK3, CAV1, WIF1, ABCC1, GH1, FZD1, TP53, LOXL2, PDGFC, NEDD4, ABCB1, SAFB, BMP2, BEST1, THRA, BMI1, LCMT1, NR1H4, IGF1, SCN10A, NELFA, IGF1R, LCAT,
RFX2, NHERF2, SRC, NFKB1, PTGS2, GABRG2, NMI, SCO2, MUC1, PPARD, RFX1, GOLPH3, TNFSF10, ORMDL1, PPME1, CASR, TP73, WNT7A, CLCA1, PPP2CA, MIR491, PDCD1, CNR1, ORMDL3, BRINP1,
DKK1, IGFBP5, CHRM2, OTX1, MIR27A, ABCC4, PTPN6, INHBA, KPNA1, FOXO1, ORMDL2, RBPJ, GSK3B, RPS19BP1, PPARA, OTX2, WWTR1, CD274, GABRB2, TAS1R2, TP63, GABBR1, RXRA, PRL, MTOR,
GLRA1, MCOLN1, RIPK1, FZD5, THRB, SLCO2B1, CARTPT, ABCC5, FXYD4, OPRM1, PTPA, NR3C1, APOE, FGF23, TIGAR, TIPRL, FAS, ABCG2, RFX3, TRPV1, APP, ING4, FHL2, HSF1, CPT2,
PPARG, ABCA1, HTR3B, TNF, TRPM7, DNAJA1, ELANE, CYP19A1, TAS1R3, EDN1, PLD2, MYC, ZFP36, IL6, CERS1, CHRNA7, CCN1, KIF2C, ESR2, ICAM1, IFI35, ING5, ADORA3, MIR328, TGFB1,
PTPN11, VAV2, BACE1, E2F1, DPYD, PTEN, ANP32A, ILK, HTR3A, IDO1, SIRT3, MDM4, CETP, P2RX7, PPM1D, ESR1, BDNF, ADAM9, GRN, PLEKHO1, MYO18A, KCNH2, CLCA4, PIAS4, SULT2A1,
MAPK14, NELFB, SGK1, MDM2, PLCB3, MMP9, DNAJA2, MIR27B, GABRA1, MMP12, CLN5, CLN8, CRMP1, APOA1, CAPN3, VAV1, NPY2R, CHGA, IL1RAP, GIT1, RHOJ, GPR119, CTSL, CFTR

Gene list: modulators
